negative regulation of hippo signaling
Schizosaccharomyces pombe, Gene Ontology annotations

Any process that stops, prevents, or reduces the frequency, rate or extent of hippo signaling.

Identifier: GO:0035331
Synonyms: negative regulation of hippo signaling pathway
Parent terms: is a regulation of hippo signaling; is a negative regulation of intracellular signal transduction
Regulates: negatively regulates hippo signaling
Aspect: biological process
Evidence codes: IBA biological aspect of ancestor

Genes annotated directly (1):
- csc2 (FAR complex subunit Csc2): involved in, IBA
